# negative regulation of male gonad development (GO:2000019)

Organism: Homo sapiens
Source: miEAA, GO Annotations indirect mature

microRNAs (37):
- hsa-miR-1238-3p
- hsa-miR-124-3p
- hsa-miR-129-1-3p
- hsa-miR-129-2-3p
- hsa-miR-129-5p
- hsa-miR-16-5p
- hsa-miR-2276-5p
- hsa-miR-24-3p
- hsa-miR-29c-3p
- hsa-miR-29c-5p
- hsa-miR-30a-3p
- hsa-miR-30d-3p
- hsa-miR-30e-3p
- hsa-miR-3124-3p
- hsa-miR-3183
- hsa-miR-3615
- hsa-miR-4328
- hsa-miR-4455
- hsa-miR-4469
- hsa-miR-4691-5p
- hsa-miR-4723-3p
- hsa-miR-518a-5p
- hsa-miR-527
- hsa-miR-548an
- hsa-miR-574-5p
- hsa-miR-642a-5p
- hsa-miR-670-3p
- hsa-miR-6749-3p
- hsa-miR-6769b-3p
- hsa-miR-6792-3p
- hsa-miR-6814-3p
- hsa-miR-6817-3p
- hsa-miR-6867-5p
- hsa-miR-6872-5p
- hsa-miR-6873-3p
- hsa-miR-6892-3p
- hsa-miR-7110-3p
